Organism: Homo sapiens
Source: miEAA, GO Annotations indirect mature

microRNAs (15):
- hsa-miR-3941
- hsa-miR-16-5p
- hsa-miR-6504-3p
- hsa-miR-4789-5p
- hsa-miR-190a-3p
- hsa-miR-329-3p
- hsa-miR-4719
- hsa-miR-603
- hsa-miR-362-3p
- hsa-miR-8485
- hsa-miR-935
- hsa-miR-30a-5p
- hsa-miR-5580-3p
- hsa-miR-5011-5p
- hsa-let-7c-5p

microRNA set: inorganic cation import across plasma membrane (GO:0098659)
